talin binding
Homo sapiens, Gene Ontology annotations

Binding to a talin, a family of related cytoskeletal proteins that play a role in assembly of actin filaments and migration of various cell types.

Identifier: GO:1990147
Parent terms: is a cytoskeletal protein binding
Aspect: molecular function
Evidence codes: IDA direct assay

Genes annotated directly (1):
- CORO2B (coronin 2B): enables, IDA PMID:29162887
